calcidiol binding
Mus musculus, Gene Ontology annotations

Binding to calcidiol.

Identifier: GO:1902118
Synonyms: 25(OH)D3 binding; 25-hydroxycholecalciferol binding; 25-hydroxyvitamin D3 binding; 25OHD3 binding; calcifediol binding
Parent terms: is a D3 vitamins binding
Aspect: molecular function
Evidence codes: IEA electronic annotation; ISO sequence orthology

Genes annotated directly (1):
- Gc (vitamin D binding protein): enables, IEA; ISO
